# decreased circulating alanine transaminase level

Organism: Rattus norvegicus
Source: Rat Genome Database, Mammalian Phenotype annotations

decreased concentration in the blood of the enzyme which transfers amino groups from l-alanine to 2 ketoglutarate, or the reverse (from l-glutamate to pyruvate); serum concentration is increased in viral hepatitis and myocardial infarction

Genes whose perturbation gives this phenotype (3):
- Dpp4 (dipeptidylpeptidase 4): PMID:19327106
- Lrrk2 (leucine-rich repeat kinase 2): PMID:23799078
- Csf1r (colony stimulating factor 1 receptor): PMID:30249809

Identifier: MP:0002942
Synonyms: reduced circulating alanine transaminase level
Parent terms: is a abnormal circulating alanine transaminase level; is a decreased circulating enzyme level
